# autosomal dominant cutis laxa 3

Organism: Rattus norvegicus
Source: Alliance of Genome Resources disease annotations
Evidence codes: IEA electronic annotation

An autosomal dominant cutis laxa characterized by thin skin with visible veins and wrinkles, cataract or corneal clouding, clenched fingers, pre- and postnatal growth retardation, moderate intellectual disability, and a combination of muscle hypotonia with brisk muscle reflexes that has material basis in heterozygous mutation in the ALDH18A1 gene on chromosome 10q24.

Associated genes (1):
- Aldh18a1 (aldehyde dehydrogenase 18 family, member A1): implicated via orthology, IEA based on ALDH18A1 (Hsa)

Identifier: DOID:0070131
Synonyms: ADCL3
Parent terms: is a autosomal dominant cutis laxa
